lymphadenitis
Homo sapiens, DISEASES (Jensen lab), knowledge channel; confidence from 1 to 5

A lymph node disease that is characterized by an acute or chronic inflammation of one or more lymph nodes.

Identifier: DOID:1602
Synonyms: acute adenitis; acute lymphadenitis; Adenitides; Adenitis; chronic adenitis; chronic lymphadenitis
Parent terms: is a lymph node disease
Child terms with annotated genes: Kawasaki disease (1)

Genes annotated directly (1):
- ITPKC (inositol-trisphosphate 3-kinase C): confidence 5, MedlinePlus
